PMC6563602 F1
Homo sapiens, Enrichr library PFOCR Pathways 2023

Study: PMC6563602
Set type: genes read from a pathway figure of a published paper
Resource: https://pfocr.wikipathways.org/

Genes (16):
C1R, C1RA, C1RB, C1S, C1S1, C1S2, C2, C3, C4A, C4B, C5, C6, C7, C9, MASP2, TCN1
